Organism: Homo sapiens
Source: Harmonizome dataset GeneRIF Biological Term Annotations
Set type: biological term
Association: gene-biological term associations from literature-supported statements describing functions of genes
Measurement: association by literature curation

Genes (13):
- TNFSF10 (TNF superfamily member 10)
- BMP2 (bone morphogenetic protein 2)
- PMAIP1 (phorbol-12-myristate-13-acetate-induced protein 1)
- CDKN2A (cyclin dependent kinase inhibitor 2A)
- CASP8 (caspase 8)
- BIRC5 (baculoviral IAP repeat containing 5)
- CCNT1 (cyclin T1)
- SLCO1B1 (solute carrier organic anion transporter family member 1B1)
- BMPR2 (bone morphogenetic protein receptor type 2)
- HTATIP2 (HIV-1 Tat interactive protein 2)
- CDK1 (cyclin dependent kinase 1)
- CDKN1A (cyclin dependent kinase inhibitor 1A)
- AKT1 (AKT serine/threonine kinase 1)

Set: flavopiridol
